MBD3 (methyl-CpG binding domain protein 3)
Homo sapiens, ChEA3 tissue library, hematopoietic

Content: genes co-expressed with the factor in samples of this tissue

Co-expressed genes (300):
TAOK2, KRT8P30, RP11-14I2.2, HTR6, URAHP, SDCBP2P1, RP11-441G8.1, NDP, MT1P1, PFN1P6, DCAF13P2, RP11-944L7.6, CLUH, PIANP, PAICSP3, OR51H1, TRIM28, KRASP1, RABL6, LMNB2, OFD1P1Y, AWAT2, RP5-1174J21.1, ABCD1P2, PDYN,
EFCAB9, AC008264.4, ATAD3A, RPL36AP40, ALG1L15P, RPL36AP51, H2AX, CTB-50L17.10, CT47A12, FBXL19, PSMC1P2, RP5-1052M9.1, PSMD3, SCRIB, RP11-760D2.7, SULT1C5P, NELFB, MVD, PTBP1, AC108938.5, RP11-616L12.4, RANGAP1, RPL5P20, PRPF19, DRC4,
CCDC106, KHSRP, HNRNPA3P6, U2AF2, DUX4L19, SNRPGP15, MAZ, SF3A3P1, LYL1, MRPL12, SCAF1, CCDC85B, SLC6A6P1, PCYT2, NACC1, TOMM40, SF3A2, TELO2, MTA2, BOP1, RECQL4, CENPB, RP11-713C19.2, RP11-67P15.1, TTLL12,
HMGA1, IRAK1, GABRB1, EIF5A, CTU1, RAC3, FMN2, LMNB1, UPF1, DAZAP1, UBE2M, SSBP4, FUS, DEFB109A, LRFN4, CRIPAK, LRRC45, ARHGDIA, FASN, CTXN1, SDF4, DDN, DVL1, AP3D1, SYMPK,
DDX54, ASPNAT, SENP3, UBE2S, PPP1R14B, INTS1, CAPN15, MATK, DOT1L, ALYREF, C1QBP, CDT1, ZBTB12, KLF16, TONSL, TEAD3, GJD3, VARS1, SLC25A10, SNAPC4, ZNF768, PPP6R1, FUT5, MLLT1, ZNF865,
NCLN, RP11-440E5.1, RBM42, TNFRSF1A, MTA1, ZNF598, DDX41, AMFR, OCRL, RP11-646J21.7, CEP131, SPINDOC, TMEM102, GDF5, GALNT12, MRPS34, LONP1, CSNK1G2, RP11-809N8.5, RPL13, TMUB1, SLC52A2, RPL3P11, NOC2L, CYC1,
PKN1, PFKL, SLC4A2, MAPK11, GLT6D1, TRAF7, ESRRA, IDH2, GM2AP1, ABHD16B, CHCHD3P3, RNF126, SCAP, PACSIN3, STUB1, ADAT3, RPL7L1P11, ELAVL1, HNRNPL, EEF2, RPP25, EIF4G1, EIF3B, TMEM250, DGCR2,
MCM2, LRP5, PRRC2A, TICRR, HNRNPM, TBP, MZT2B, RPL23AP83, WDR18, AKT1, RP11-687F6.4, CRACR2B, GNB2, SLC39A3, C16orf78, EGFL7, SLC2A4RG, BTBD2, RCC1, ZYG11A, RALY, AC092664.1, SP8, SMARCA4, DPP7,
ZC3H7B, LZTS2, TMEM259, TADA3, ZDHHC8, WDR5, USP5, KIFC1, AP1S1, DHX37, GRIPAP1, SREBF2, HSPBP1, LSS, PKMYT1, NSMF, ENDOG, B3GALT6, RP4-775C13.1, OR11H1, ILF3, DLX6, ATXN2L, RAVER1, MED16,
ERF, PIDD1, LSM4, HRAS, FZD9, CCDC17, NEURL4, TBL3, PRR12, SNRPB, RPS2, YES1P1, GANAB, CCAR2, NAP1L4P1, RHOT2, CHERP, CHTF18, RP11-179A10.2, UBTF, OR7E31P, VCP, ATP5F1D, SREBF1, RCC2,
BAG6, FADS2, TACC3, MRPL23, TLE5, PTMS, SBF1, SART1, RP11-110J1.2, TUBBP2, TSR3, ARID3A, ATP13A1, TOP3A, RPS15AP38, ACMSD, ISOC2, ZNF428, CIBAR2, DYNC2I2, TYMS, FSCN1, KIAA2013, YKT6, ODAD3,
GSK3A, RPL12P19, POLRMT, ZNF777, NUP210, CCDC61, LRRC59, ARMC6, SLC25A1, POLD1, EPN1, PWWP2B, INO80E, CARM1, AGPAT2, HNRNPUL2-BSCL2, UBE3C, ECI1, SAPCD2, CALM3, TRIM49C, PPAN, GADD45GIP1, MCRIP1, IKBKB
